SLC25A10 (Homo sapiens): relations recorded in curated interaction databases

SLC25A10 interacts with AAR2 (BioGRID) [PMID 28515276]; AATK (IntAct/BioGRID) [PMID 35384245]; ACAD10 (BioGRID) [PMID 33961781]; ACSF2 (BioGRID) [PMID 33961781]; ACSF3 (BioGRID) [PMID 33961781]; ADARB1 (BioGRID) [PMID 32433965]; ADRB2 (BioGRID) [PMID 23798571]; AGO4 (IntAct/BioGRID) [PMID 19167051]; AGR2 (BioGRID) [PMID 30575818]; AKAP1 (BioGRID) [PMID 34079125]; APP (IntAct) [PMID 30664241]; ASPM (BioGRID) [PMID 26496610]; ASXL1 (BioGRID) [PMID 32683582]; ATXN3 (BioGRID) [PMID 29111377]; BAD (IntAct/BioGRID) [PMID 31980649]; BCKDHA (BioGRID) [PMID 33961781]; BCKDK (BioGRID) [PMID 33961781]; BET1 (IntAct/BioGRID) [PMID 29568061]; BMI1 (BioGRID) [PMID 24457600]; BRD7 (BioGRID) [PMID 30940648]; BSG (BioGRID) [PMID 34709727]; CANX (IntAct/BioGRID) [PMID 29568061]; CDC34 (BioGRID) [PMID 29564676]; CDK7 (BioGRID) [PMID 36042349]; CFTR (IntAct/BioGRID) [PMID 26618866, 29924966, 36012204].
SLC25A10 interacts with CIC (BioGRID) [PMID 29844126]; CLN3 (IntAct/BioGRID) [PMID 20562859, 23464991]; CLPP (BioGRID) [PMID 32628020]; CLUAP1 (BioGRID) [PMID 29615496]; COIL (BioGRID) [PMID 34079125]; COQ8A (IntAct/BioGRID) [PMID 32707033]; COQ9 (BioGRID) [PMID 27499296]; CPS1 (BioGRID) [PMID 33961781]; CPT2 (BioGRID) [PMID 33961781]; CRAT (BioGRID) [PMID 33961781]; CST4 (BioGRID) [PMID 26186194, 28514442, 33961781]; CUL3 (BioGRID) [PMID 35563538]; CYP24A1 (BioGRID) [PMID 33961781]; DARS2 (BioGRID) [PMID 33961781]; DCP2 (BioGRID) [PMID 24778252]; DDRGK1 (BioGRID) [PMID 32807901]; DOT1L (BioGRID) [PMID 35850772]; DYNLL1 (BIND) [PMID 15117959]; DYNLT1 (BIND) [PMID 15117959]; E2F3 (IntAct) [PMID 22157815]; EARS2 (BioGRID) [PMID 33961781]; ECT2 (BioGRID) [PMID 22990118]; EFTUD2 (BioGRID) [PMID 28515276]; ELK1 (IntAct/BioGRID) [PMID 31980649]; EP300 (BioGRID) [PMID 33742100].
SLC25A10 interacts with ERBB2 (IntAct/BioGRID) [PMID 35384245]; ESR1 (IntAct/BioGRID) [PMID 31527615]; ESR2 (BioGRID) [PMID 29509190]; EZH2 (BioGRID) [PMID 24457600]; FAF2 (BioGRID) [PMID 26389662]; FBXO32 (BioGRID) [PMID 29142217]; FBXO6 (BioGRID) [PMID 22268729]; FHIP1A (IntAct) [PMID 34882091]; FLOT1 (BioGRID) [PMID 34079125]; FOXRED2 (IntAct/BioGRID) [PMID 22119785]; GABRA1 (BioGRID) [PMID 36030824]; GNB2 (BioGRID) [PMID 37689310]; GRHL1 (IntAct) [PMID 35013237]; GRK6 (IntAct/BioGRID) [PMID 32707033]; GRWD1 (BioGRID) [PMID 29991511]; HDAC6 (IntAct/BioGRID) [PMID 23752268]; HDHD5 (BioGRID) [PMID 33961781]; HIPK4 (IntAct/BioGRID) [PMID 32707033]; HSF1 (BioGRID) [PMID 36339263]; HSPA2 (BioGRID) [PMID 33961781]; HSPA8 (BioGRID) [PMID 32687490, 33961781]; HSPD1 (BioGRID) [PMID 33961781]; ILK (IntAct/BioGRID) [PMID 25852190]; IRAK1 (IntAct/BioGRID) [PMID 25852190]; ITFG1 (BioGRID) [PMID 25437307].
SLC25A10 interacts with IVD (BioGRID) [PMID 33961781]; KRT18 (BioGRID) [PMID 34079125]; KRT40 (IntAct/BioGRID) [PMID 25416956]; KRTAP10-3 (BioGRID) [PMID 25416956]; KRTAP10-8 (IntAct/BioGRID) [PMID 25416956]; KRTAP4-12 (IntAct/BioGRID/HPRD) [PMID 16189514]; KRTAP4-2 (IntAct/BioGRID) [PMID 25416956]; KRTAP5-9 (IntAct/BioGRID) [PMID 25416956, 26871637]; LACRT (BioGRID) [PMID 26186194, 28514442, 33961781]; LAMP3 (BioGRID) [PMID 34079125]; LAMTOR1 (BioGRID) [PMID 34079125]; LARP1 (BioGRID) [PMID 22939629]; LATS1 (BioGRID) [PMID 35941108]; LATS2 (IntAct/BioGRID) [PMID 32707033]; LGALS9 (BioGRID) [PMID 31995728]; LRRK2 (IntAct) [PMID 31046837]; MAGED1 (IntAct) [PMID 17353931]; MAP1B (BioGRID) [PMID 35777956]; MAP1LC3B (BioGRID) [PMID 33545068]; MAP3K14 (IntAct/BioGRID) [PMID 31980649]; MAPK4 (IntAct/BioGRID) [PMID 32707033]; MAPK6 (IntAct/BioGRID) [PMID 26972000, 32707033]; MAPRE3 (BIND) [PMID 15117959]; MCCC1 (BioGRID) [PMID 33961781]; MDFI (IntAct/BioGRID) [PMID 10688190, 19060904, 19447967, 21516116, 25416956, 26871637].
SLC25A10 interacts with MEN1 (BioGRID) [PMID 35850772]; MMUT (BioGRID) [PMID 33961781]; MOV10 (BioGRID) [PMID 22658674]; MRPL1 (BioGRID) [PMID 26496610]; MRPL12 (BioGRID) [PMID 28514442, 33961781]; MRPL50 (BioGRID) [PMID 26496610]; MRPL58 (IntAct/BioGRID) [PMID 20186120]; MRPL9 (BioGRID) [PMID 26496610]; MRPS14 (BioGRID) [PMID 22939629]; MRPS28 (BioGRID) [PMID 22939629]; MYC (IntAct/BioGRID) [PMID 21150319, 36708875]; MYCN (BioGRID) [PMID 35013218]; NAAA (BioGRID) [PMID 33961781]; NARS2 (BioGRID) [PMID 33961781]; NBR1 (BioGRID) [PMID 33545068]; NDUFA13 (BioGRID) [PMID 22939629]; NDUFA4 (BioGRID) [PMID 27499296]; NEFM (BioGRID) [PMID 34079125]; NEK11 (IntAct/BioGRID) [PMID 32707033]; NEK8 (IntAct/BioGRID) [PMID 32707033]; NFKB1 (IntAct) [PMID 25609649]; NOTCH2NLA (IntAct/BioGRID) [PMID 25416956, 31515488]; NR2C2 (BioGRID) [PMID 30463901]; NR2F6 (BioGRID) [PMID 33961781]; NRP1 (BioGRID) [PMID 34709727].
SLC25A10 interacts with NSUN4 (BioGRID) [PMID 33961781]; NTRK1 (BioGRID) [PMID 25921289]; NUP155 (BioGRID) [PMID 34079125]; NXF1 (BioGRID) [PMID 22658674]; PCSK9 (BioGRID) [PMID 23085658]; PDHA1 (BioGRID) [PMID 34079125]; PEX3 (BioGRID) [PMID 34079125]; PHB1 (BioGRID) [PMID 27025967]; PIH1D1 (BioGRID) [PMID 28515276]; PITRM1 (BioGRID) [PMID 33961781]; PLEKHA4 (BioGRID) [PMID 31091453]; PNPT1 (BioGRID) [PMID 33961781]; POLG (BioGRID) [PMID 33961781]; POMK (IntAct/BioGRID) [PMID 32707033]; PRKAB1 (IntAct) [PMID 17353931]; PRKCB (IntAct/BioGRID) [PMID 31980649]; PRKN (BioGRID) [PMID 32929329, 35256949, 35509820]; PRORP (BioGRID) [PMID 33961781]; PRPF8 (BioGRID) [PMID 28515276]; PRR4 (BioGRID) [PMID 26186194, 28514442]; PTK2 (BioGRID) [PMID 34079125]; RAB2A (BioGRID) [PMID 34079125]; RAF1 (IntAct/BioGRID) [PMID 31980649]; RBAK (IntAct/BioGRID) [PMID 32296183]; RBX1 (BioGRID) [PMID 30349055].
SLC25A10 interacts with RHOA (BioGRID) [PMID 31871319]; RHOU (BioGRID) [PMID 31871319]; RNF113A (BioGRID) [PMID 35819319]; RNF2 (BioGRID) [PMID 24457600]; RNF31 (BioGRID) [PMID 27545878]; RPGR (HPRD) [PMID 16043481]; RPS6KL1 (IntAct/BioGRID) [PMID 32707033]; RRP1B (IntAct) [PMID 20926688]; RSAD1 (BioGRID) [PMID 33961781]; RTN4 (BioGRID) [PMID 22939629]; RUVBL1 (BioGRID) [PMID 33961781]; SARDH (BioGRID) [PMID 33961781]; SCGB1D1 (BioGRID) [PMID 26186194, 28514442, 33961781]; SCGB2A1 (BioGRID) [PMID 26186194, 33961781]; SLC16A11 (IntAct) [PMID 28666119]; SMU1 (BioGRID) [PMID 37689310]; SOAT1 (BioGRID) [PMID 22939629]; SOCS2 (BioGRID) [PMID 28883622]; SOCS6 (BioGRID) [PMID 28883622]; SOX2 (BioGRID) [PMID 34732716]; SPRTN (BioGRID) [PMID 33567341]; SQSTM1 (BioGRID) [PMID 30581152]; STK32C (IntAct/BioGRID) [PMID 32707033]; STX4 (BioGRID) [PMID 22939629]; TARS2 (BioGRID) [PMID 33961781].
SLC25A10 interacts with TBC1D32 (BioGRID) [PMID 32060556]; TCF3 (BioGRID) [PMID 22354994]; TECR (BioGRID) [PMID 24981860]; TFDP1 (IntAct/BioGRID) [PMID 27705803]; TGOLN2 (IntAct/BioGRID) [PMID 29568061]; TIPARP (BioGRID) [PMID 35439318]; TMEM192 (BioGRID) [PMID 33545068]; TMLHE (BioGRID) [PMID 33961781]; TMPO (BioGRID) [PMID 28902428]; TMPRSS4 (BioGRID) [PMID 34709727]; TNFRSF14 (IntAct) [PMID 17353931]; TP53 (IntAct/BioGRID) [PMID 35140242]; TRIM14 (BioGRID) [PMID 29053956]; TRIM67 (BioGRID) [PMID 36215168]; TSC22D1 (IntAct) [PMID 17353931]; TUBA1A (IntAct/BioGRID) [PMID 29568061, 33961781]; UFL1 (BioGRID) [PMID 32807901]; VAV1 (IntAct/BioGRID) [PMID 31980649]; ZC3H4 (BioGRID) [PMID 22939629]; ZNF326 (BioGRID) [PMID 22939629]; ZRANB1 (BioGRID) [PMID 35944360].